NCIH2009
Homo sapiens, Harmonizome dataset CCLE Cell Line Gene Mutation Profiles

Set type: cell line
Association: gene-cell line associations by mutation of gene in cell line
Measurement: gene mutation by hybrid capture sequencing

Genes (149):
- FLT4 (fms related receptor tyrosine kinase 4)
- TIMP3 (TIMP metallopeptidase inhibitor 3)
- TGS1 (trimethylguanosine synthase 1)
- LIMK1 (LIM domain kinase 1)
- CEP43 (centrosomal protein 43)
- LRP2 (LDL receptor related protein 2)
- HEPH (hephaestin)
- SORL1 (sortilin related receptor 1)
- CAMK4 (calcium/calmodulin dependent protein kinase IV)
- TP63 (tumor protein p63)
- TAF1L (TATA-box binding protein associated factor 1 like)
- KAT6B (lysine acetyltransferase 6B)
- DST (dystonin)
- TMEM123 (transmembrane protein 123)
- PIK3C2B (phosphatidylinositol-4-phosphate 3-kinase catalytic subunit type 2 beta)
- RAD50 (RAD50 double strand break repair protein)
- ADAM32 (ADAM metallopeptidase domain 32)
- MAGEB16 (MAGE family member B16)
- MAP3K19 (mitogen-activated protein kinase kinase kinase 19)
- TNN (tenascin N)
- MAP3K14 (mitogen-activated protein kinase kinase kinase 14)
- CHD1 (chromodomain helicase DNA binding protein 1)
- DOCK3 (dedicator of cytokinesis 3)
- TP53 (tumor protein p53)
- GUCY2F (guanylate cyclase 2F, retinal)
- TRIM33 (tripartite motif containing 33)
- ATF2 (activating transcription factor 2)
- RASGRF2 (Ras protein specific guanine nucleotide releasing factor 2)
- PRKDC (protein kinase, DNA-activated, catalytic subunit)
- CREBBP (CREB binding lysine acetyltransferase)
- NOTCH2 (notch receptor 2)
- NLRP3 (NLR family pyrin domain containing 3)
- TOX3 (TOX high mobility group box family member 3)
- NEK3 (NIMA related kinase 3)
- SCYL2 (SCY1 like pseudokinase 2)
- LRRK2 (leucine rich repeat kinase 2)
- DACH1 (dachshund family transcription factor 1)
- NCAM1 (neural cell adhesion molecule 1)
- UNC13C (unc-13 homolog C)
- NPM1 (nucleophosmin 1)
- PIK3C3 (phosphatidylinositol 3-kinase catalytic subunit type 3)
- COL14A1 (collagen type XIV alpha 1 chain)
- HNF1B (HNF1 homeobox B)
- HIF1A (hypoxia inducible factor 1 subunit alpha)
- PGR (progesterone receptor)
- APAF1 (apoptotic peptidase activating factor 1)
- WIF1 (Wnt inhibitory factor 1)
- MAST1 (microtubule associated serine/threonine kinase 1)
- GRIA3 (glutamate ionotropic receptor AMPA type subunit 3)
- UBR5 (ubiquitin protein ligase E3 component n-recognin 5)
- MAPK14 (mitogen-activated protein kinase 14)
- ADAMTS20 (ADAM metallopeptidase with thrombospondin type 1 motif 20)
- VEGFC (vascular endothelial growth factor C)
- MAP3K1 (mitogen-activated protein kinase kinase kinase 1)
- CARD10 (caspase recruitment domain family member 10)
- TRPM6 (transient receptor potential cation channel subfamily M member 6)
- INSRR (insulin receptor related receptor)
- SLC29A1 (solute carrier family 29 member 1 (Augustine blood group))
- NRBP1 (nuclear receptor binding protein 1)
- PDK3 (pyruvate dehydrogenase kinase 3)
- HSP90B1 (heat shock protein 90 beta family member 1)
- TRPS1 (transcriptional repressor GATA binding 1)
- DLC1 (DLC1 Rho GTPase activating protein)
- TRPM8 (transient receptor potential cation channel subfamily M member 8)
- GUCY2C (guanylate cyclase 2C)
- IKZF3 (IKAROS family zinc finger 3)
- EIF4B (eukaryotic translation initiation factor 4B)
- CHD9 (chromodomain helicase DNA binding protein 9)
- ITGA5 (integrin subunit alpha 5)
- ETV1 (ETS variant transcription factor 1)
- RPS6KA2 (ribosomal protein S6 kinase A2)
- FANCD2 (FA complementation group D2)
- RAD21 (RAD21 cohesin complex component)
- STK31 (serine/threonine kinase 31)
- EPHA8 (EPH receptor A8)
- NR1H2 (nuclear receptor subfamily 1 group H member 2)
- FANCL (FA complementation group L)
- ASPH (aspartate beta-hydroxylase)
- ADAM29 (ADAM metallopeptidase domain 29)
- NCOA3 (nuclear receptor coactivator 3)
- CHL1 (cell adhesion molecule L1 like)
- DYRK4 (dual specificity tyrosine phosphorylation regulated kinase 4)
- MYH9 (myosin heavy chain 9)
- PIK3C2G (phosphatidylinositol-4-phosphate 3-kinase catalytic subunit type 2 gamma)
- CNTN1 (contactin 1)
- PSKH2 (protein serine kinase H2)
- PPARA (peroxisome proliferator activated receptor alpha)
- NTRK2 (neurotrophic receptor tyrosine kinase 2)
- EP300 (EP300 lysine acetyltransferase)
- MECOM (MDS1 and EVI1 complex locus)
- THBS3 (thrombospondin 3)
- TIAM1 (TIAM Rac1 associated GEF 1)
- AKAP12 (A-kinase anchoring protein 12)
- GLG1 (golgi glycoprotein 1)
- TENM1 (teneurin transmembrane protein 1)
- CSK (C-terminal Src kinase)
- PEX5L (peroxisomal biogenesis factor 5 like)
- ERCC5 (ERCC excision repair 5, endonuclease)
- PTPN22 (protein tyrosine phosphatase non-receptor type 22)
- TTN (titin)
- EDN1 (endothelin 1)
- TOP2B (DNA topoisomerase II beta)
- NPR1 (natriuretic peptide receptor 1)
- MAP3K9 (mitogen-activated protein kinase kinase kinase 9)
- FCRL4 (Fc receptor like 4)
- EML4 (EMAP like 4)
- PPARGC1A (PPARG coactivator 1 alpha)
- ADAM17 (ADAM metallopeptidase domain 17)
- RBL1 (RB transcriptional corepressor like 1)
- PIK3R4 (phosphoinositide-3-kinase regulatory subunit 4)
- ASTN1 (astrotactin 1)
- TEC (tec protein tyrosine kinase)
- ADAM28 (ADAM metallopeptidase domain 28)
- PLCG1 (phospholipase C gamma 1)
- CCDC170 (coiled-coil domain containing 170)
- CLTCL1 (clathrin heavy chain like 1)
- RIPK2 (receptor interacting serine/threonine kinase 2)
- BRCC3 (BRCA1/BRCA2-containing complex subunit 3)
- ACACB (acetyl-CoA carboxylase beta)
- TNKS2 (tankyrase 2)
- FLI1 (Fli-1 proto-oncogene, ETS transcription factor)
- DGKB (diacylglycerol kinase beta)
- AKAP9 (A-kinase anchoring protein 9)
- PDE4DIP (phosphodiesterase 4D interacting protein)
- EGFR (epidermal growth factor receptor)
- CASP8 (caspase 8)
- TYK2 (tyrosine kinase 2)
- RGL4 (ral guanine nucleotide dissociation stimulator like 4)
- PTPRT (protein tyrosine phosphatase receptor type T)
- MAML3 (mastermind like transcriptional coactivator 3)
- NLRP10 (NLR family pyrin domain containing 10)
- PREX2 (phosphatidylinositol-3,4,5-trisphosphate dependent Rac exchange factor 2)
- FGFR2 (fibroblast growth factor receptor 2)
- PDK4 (pyruvate dehydrogenase kinase 4)
- CIT (citron rho-interacting serine/threonine kinase)
- NCOA2 (nuclear receptor coactivator 2)
- PRKG1 (protein kinase cGMP-dependent 1)
- ALPK2 (alpha kinase 2)
- FN1 (fibronectin 1)
- ZFYVE9 (zinc finger FYVE-type containing 9)
- SMAD4 (SMAD family member 4)
- PRKCA (protein kinase C alpha)
- PIP5KL1 (phosphatidylinositol-4-phosphate 5-kinase like 1)
- RECQL4 (RecQ like helicase 4)
- PAX3 (paired box 3)
- ACACA (acetyl-CoA carboxylase alpha)
- FMN2 (formin 2)
- CTNNA2 (catenin alpha 2)
- KRAS (KRas proto-oncogene, GTPase)
